nuclear-transcribed mRNA catabolic process, exonucleolytic, 3'-5' (GO:0034427)
Caenorhabditis elegans, WormEnrichr library GO Biological Process 2018

Set type: genes annotated to a Gene Ontology biological process

Genes (9):
crn-5, exos-2, exos-3, exos-4.1, exos-4.2, exos-7, exos-8, exos-9, skih-2
